Organism: Homo sapiens
Source: miEAA, miRPathDB GO Biological process mature

microRNAs (3):
hsa-miR-4760-3p hsa-miR-664a-3p hsa-miR-944

microRNA set: RNA import into nucleus
